Set: PPP2CB
Species: Homo sapiens
Database: Harmonizome dataset KEA Substrates of Kinases
Description: protein phosphatase 2, catalytic subunit, beta isozyme. This gene encodes the phosphatase 2A catalytic subunit. Protein phosphatase 2A is one of the four major Ser/Thr phosphatases, and it is implicated in the negative control of cell growth and division. It consists of a common heteromeric core enzyme, which is composed of a catalytic subunit and a constant regulatory subunit, that associates with a variety of regulatory subunits. This gene encodes a beta isoform of the catalytic subunit. [provided by RefSeq, Mar 2010] (NCBI Entrez Gene Database, 5516)
Link: http://www.ncbi.nlm.nih.gov/gene/5516
Set type: kinase
Association: substrate-kinase associations from low-throughput or high-throughput phosphoproteomics data
Measurement: association by data aggregation

Genes (3):
MET RAF1 MARK2
